# GO0000186 activation of mapkk activity

Organism: Homo sapiens
Source: miEAA, miRWalk GO mature

microRNAs (114):
hsa-let-7a-5p, hsa-let-7b-5p, hsa-let-7c, hsa-let-7c-5p, hsa-let-7d-5p, hsa-let-7e-5p, hsa-let-7g-5p, hsa-miR-1-3p, hsa-miR-100-5p, hsa-miR-101-3p, hsa-miR-103a-3p, hsa-miR-106b-3p, hsa-miR-10a-5p, hsa-miR-122-5p, hsa-miR-1226-5p, hsa-miR-124-3p, hsa-miR-125a-5p, hsa-miR-125b-5p, hsa-miR-126-3p, hsa-miR-126-5p, hsa-miR-1260b, hsa-miR-128-3p, hsa-miR-129-1-3p, hsa-miR-1301-3p, hsa-miR-1303,
hsa-miR-132-3p, hsa-miR-133a-3p, hsa-miR-133b, hsa-miR-135a-5p, hsa-miR-140-5p, hsa-miR-142-3p, hsa-miR-143-3p, hsa-miR-145-5p, hsa-miR-146a-5p, hsa-miR-148a-3p, hsa-miR-148b-3p, hsa-miR-155-5p, hsa-miR-15b-5p, hsa-miR-16-5p, hsa-miR-181a-5p, hsa-miR-181c-5p, hsa-miR-181d-5p, hsa-miR-183-5p, hsa-miR-186-5p, hsa-miR-18a-3p, hsa-miR-191-5p, hsa-miR-1914-3p, hsa-miR-192-5p, hsa-miR-193b-3p, hsa-miR-195-5p,
hsa-miR-196a-5p, hsa-miR-199a-3p, hsa-miR-200b-3p, hsa-miR-200c-3p, hsa-miR-204-5p, hsa-miR-205-5p, hsa-miR-20a-5p, hsa-miR-21-5p, hsa-miR-215-5p, hsa-miR-217-5p, hsa-miR-221-3p, hsa-miR-23a-3p, hsa-miR-23b-3p, hsa-miR-24-3p, hsa-miR-25-3p, hsa-miR-26b-5p, hsa-miR-27a-3p, hsa-miR-27b-3p, hsa-miR-28-5p, hsa-miR-301b-3p, hsa-miR-30a-5p, hsa-miR-30c-5p, hsa-miR-30d-5p, hsa-miR-30e-5p, hsa-miR-31-5p,
hsa-miR-32-5p, hsa-miR-320a-3p, hsa-miR-320b, hsa-miR-331-3p, hsa-miR-335-5p, hsa-miR-337-3p, hsa-miR-339-5p, hsa-miR-34a-5p, hsa-miR-373-3p, hsa-miR-375-3p, hsa-miR-378a-5p, hsa-miR-423-3p, hsa-miR-424-5p, hsa-miR-483-5p, hsa-miR-484, hsa-miR-497-5p, hsa-miR-503-5p, hsa-miR-542-5p, hsa-miR-548b-3p, hsa-miR-562, hsa-miR-590-3p, hsa-miR-615-3p, hsa-miR-622, hsa-miR-663a, hsa-miR-7-5p,
hsa-miR-744-3p, hsa-miR-744-5p, hsa-miR-766-3p, hsa-miR-769-3p, hsa-miR-769-5p, hsa-miR-877-3p, hsa-miR-9-5p, hsa-miR-92a-3p, hsa-miR-92b-3p, hsa-miR-93-3p, hsa-miR-93-5p, hsa-miR-935, hsa-miR-96-5p, hsa-miR-98-5p
